GO term: regulation of membrane invagination
Species: Escherichia coli K-12
Database: Gene Ontology annotations
Description: Any process that modulates the frequency, rate or extent of membrane invagination.
Identifier: GO:1905153
Parent terms: is a regulation of cellular component organization
Regulates: regulates membrane invagination
Aspect: biological process
Evidence codes: NAS non-traceable author statement

Genes annotated directly (5):
- tolB (Tol-Pal system periplasmic protein TolB): involved in, NAS PMID:17233825
- tolQ (Tol-Pal system protein TolQ): involved in, NAS PMID:17233825
- tolA (Tol-Pal system protein TolA): involved in, NAS PMID:17233825
- pal (peptidoglycan-associated outer membrane lipoprotein Pal): involved in, NAS PMID:17233825
- tolR (Tol-Pal system protein TolR): involved in, NAS PMID:17233825

Complexes and other annotated entities (1):
- Tol-Pal cell envelope complex: involved in, NAS PMID:17233825
